Transcription factor: ZNF33B (zinc finger protein 33B)
Species: Homo sapiens
Database: ChEA3 tissue library, skin
Content: genes co-expressed with the factor in samples of this tissue

Co-expressed genes (300):
ZNF518A CSPG4P12 ZNF141 TUT7 FAAH2 AGO3 CEP162 RALGAPA1 ABCA5 SLC16A10 TEX9 ZBTB44 CCDC66 MTND5P15 ATP8A1 CLASP2 ZBTB37 GARNL3 RIF1 N4BP2L2 AC009120.3 ZNF33A MLLT10 BAZ2B RP11-1023L17.1
ZNF506 OR4C5 CCSER1 FGD4 ABCA6 PPHLN1 SGK3 ZNF280D SLC16A7 MFAP3L ZC3H6 DPH6 KANSL1L HYKK PAIP2B AHCYL2 BPTF ICE2 AKAP19 KCNT2 RP11-441M10.1 CTD-3018O17.5 ST3GAL6 BRWD1 RP11-484L7.2
ZBTB20 UBN2 CEPT1 RP11-367H5.8 ABCA10 RP11-178C3.6 PPP1R9A CHL1 TDP1 PPIP5K2 INO80D BRWD3 PUS7L CNTN4 CACNB4 ADGRB3 ANKRD36 TIGD1 PTAR1 CNTN1 IREB2 ZNF644 USP33 RP11-524O24.2 MKLN1
LHFPL3 MCOLN3 CHCHD4P4 ZNF626 ABCA9 PPP2R2B DMD PGAP1 ATF7IP2 LIPT1P1 RPL37P25 ZNF782 EXOSC3 SEPTIN1 RBM39 B3GALNT2 CTD-2554C21.2 F5 RP11-40C6.2 PREX2 ANKRD36B KCTD10P1 SHPRH RP11-367O10.1 B4GALNT2
SSUH2 ALG1L10P BLTP1 MAP3K1 SEPSECS ACSM2A ABCA8 RP11-210N13.1 CFH LRRK2 OR52V1P ATRNL1 RP11-3B12.4 TTC6 PEX1 HNMT ZNF429 ZNF107 ZMAT1 ZNF397 AC140076.1 IGFL4 DMXL1 ALG10B ELF2
MKNK1 RP11-668G10.2 MEGF10 CA5B CIPC FRG2HP ZNF124 RPL39P29 ARHGEF9 HACE1 STK32A CHD9 ZNF519 RNF125 COL28A1 DYNC2H1 MYO9A PHF3 POLR1HASP PCM1 SPATA6L TUT4 MON2 SMAD2 CEP57
SP3 TIA1 CENPC N4BP2 BBS2 NHLRC2 ZNF658 USP8 SETDB2 ITPR2 NEMF STARD9 DENND4C BRD10 DMAC2L RABGAP1L WDR17 NKTR ARHGAP42 ACOT11 MEGF11 ABCD3 ZNF26 TRIM9 KLHL24
KMT2C ITGA9 FGF13 ARL4AP2 AMY2B CLK4 IRAK1BP1 EPM2AIP1 CCDC138 ZNF462 LYPLAL1 TBC1D4 MBD5 PHF14 SLCO5A1 ZNF440 AC024560.3 BCLAF3 UBR5 SFMBT2 CFL1P1 UNC80 TRIM33 CARF HNRNPA1P54
CYP39A1 REP15 ABHD12B TRMT9B PIBF1 TTC14 AKAP9 PHF20L1 TET2 MAML3 RPS6KA5 VPS13A ZNF471 MAGI2 MYLIP TASOR BMPR1A CASD1 GPR37 EFHC1 GTF2IRD1P1 ANGEL2 ZNF652 PIK3C2G CNTNAP3
RP11-386B1.1 RP11-437B10.1 ZNF37BP THADA MGA FRG2B NAIP CD200R1 RPL31 GALR1 TPP2 NRG3 RP11-508N12.3 ATAD2B DICER1 TPH2 ZNF525 AQR BRAF TPTEP1 RPS6 MYSM1 PDLIM1P4 SECISBP2 GOLGA2P5
VPS13C APLF GPBP1 MATR3 AC026348.1 ADGRV1 CRTAC1 TFDP2 RP11-504P24.3 PABPC1L ZNF736 RP11-145O15.2 ZNF678 ZNF43 VAV3 BBX BCL2 RFX3 EFCAB6 CTD-2245F17.3 ZNF891 RICTOR ZDHHC21 LRBA INO80C
ZC3H12C SLC2A3P2 SLCO6A1 ZNF254 ZNF704 DNAJC19 TMEM161B CCNB2P1 ZNF493 ATRX RMP64 ARL4A ANK2 GAB1 DCP1A ATF7IP CREBRF CDKL5 MAP3K2 MPPED2 DOP1A ATP10B ZNF211 MTRF1L TMLHE
